axon development variant
Caenorhabditis elegans, WormBase phenotype annotations

Any variation in the processes that influence the generation of neuronal extensions, that carry efferent (outgoing) action potentials from the cell body towards target cells compared to control.

Identifier: WBPhenotype:0000880
Parent terms: is a neurite development variant
Child terms with annotated genes: axon fasciculation variant (98); axon regeneration defective (42); axon regeneration enhanced (7)

Genes whose perturbation gives this phenotype (22):
- C01G10.20: (allele) WB:WBVar00143591
- C25D7.19: (allele) WB:WBVar00143591
- ceh-17 (Homeobox protein ceh-17): (allele) WBPaper00056066
- ehbp-1 (EH domain-binding protein 1): (allele) WBPaper00052994
- fmo-1 (Flavin-containing monooxygenase): (allele) WBPaper00052994
- fmo-4 (Flavin-containing monooxygenase): (allele) WBPaper00052994
- fmo-5 (Flavin-containing monooxygenase): (allele) WBPaper00052994
- mig-2 (Ras-related C3 botulinum toxin substrate 1;Signal recognition particle protein): (allele) WB:WBVar00241505
- mig-6 (Papilin): (allele) WBPaper00056066
- nck-1 (NCK (Non-Catalytic region of tyrosine Kinase) adaptor protein family): (allele) WBPaper00038275
- rac-2 (Ras-related protein rac-2): (RNAi) WBPaper00005607
- sem-4 (Spalt-like protein sem-4): (allele) WB:WBVar00090149
- tni-1 (Troponin I 1): (RNAi) WBPaper00027335
- unc-33 (Amidohydrolase-related domain-containing protein;Protein unc-33): (allele) WB:WBVar00143034
- unc-40 (Netrin receptor unc-40): (allele) WBPaper00056066
- unc-44 (AO66 ankyrin;Ankyrin-2;Trans-sialidase;UNC-44;ZU5 domain-containing protein): (allele) WB:WBVar00143148; (allele) WB:WBVar00143822
- unc-5 (Netrin receptor unc-5): (allele) WBPaper00056066
- unc-51 (Serine/threonine-protein kinase unc-51): (allele) WB:WBVar00143154
- unc-6 (Netrin unc-6): (allele) WBPaper00056066
- unc-71 (Disintegrin and metalloproteinase domain-containing protein unc-71): (allele) WB:WBVar00143287
- unc-73 (CRAL-TRIO domain-containing protein;DH domain-containing protein;Rho guanine nucleotide exchange factor 26;Triple functional domain protein): (allele) WB:WBVar00143616
- unc-76 (MitMem_reg domain-containing protein;UNC-76): (allele) WB:WBVar00143591

Further genes annotated to more specific terms (142):
- svh-1 (Serine protease svh-1)
- enu-1
- smd-1 (S-adenosylmethionine decarboxylase beta chain)
- unc-50 (Protein unc-50)
- rhgf-1 (Guanine nucleotide exchange factor)
- ets-4 (Transcription factor ets-4)
- gpa-12 (Guanine nucleotide-binding protein alpha-12 subunit)
- rab-3 (Ras-related protein Rab-3)
- F54D8.6 (C2H2-type domain-containing protein)
- pqn-20 (Prion-like-(Q/N-rich)-domain-bearing protein)
- pry-1 (Axin-like protein pry-1)
- C48E7.7 (MS Related Protein)
- T11B7.5 (uncharacterized protein)
- ifd-2 (Intermediate filament protein ifd-2)
- ddr-2 (Discoidin domain-containing receptor tyrosine kinase B)
- ttr-52 (Transthyretin-like protein 52)
- unc-115 (Actin-binding lim zn-finger protein limatin involved in axon guidance)
- nmy-2 (Myosin-11)
- ced-12 (Cell death abnormality protein 12)
- mdt-21 (Mediator of RNA polymerase II transcription subunit 21)
- F47B3.1 (Protein-tyrosine phosphatase)
- acy-1 (adenylate cyclase)
- F26B1.8 (MS Related Protein)
- rig-6 (Contactin rig-6)
- F47G4.14 (uncharacterized protein)
- lpd-3 (Bridge-like lipid transfer protein family member 1 C-terminal domain-containing protein)
- cua-1 (P-type Cu(+) transporter)
- ced-10 (Ras-related protein ced-10)
- fbxb-93 (F-box domain-containing protein)
- tbx-9 (T-box transcription factor tbx-9)
- Y106G6A.4 (BAR domain-containing protein)
- nrf-5 (Nose resistant to fluoxetine protein 5)
- dlk-1 (Mitogen-activated protein kinase kinase kinase dlk-1)
- faah-1 (Fatty acid amide hydrolase 1)
- spon-1 (Spondin-1)
- btb-4 (BTB domain-containing protein)
- aex-6 (small monomeric GTPase)
- pst-1 (Adenosine 3'-phospho 5'-phosphosulfate transporter 1)
- ZC581.9 (Protein kinase domain-containing protein)
- unc-3 (Transcription factor unc-3)
- rpom-1 (DNA-directed RNA polymerase)
- rpl-17 (Large ribosomal subunit protein uL22)
- daf-2 (Insulin-like receptor subunit beta;Protein kinase domain-containing protein;receptor protein-tyrosine kinase)
- Y34D9A.3 (MIF4G domain-containing protein;THO complex subunit 2;TPR_REGION domain-containing protein;uncharacterized protein)
- Y106G6H.8 (Transmembrane protein 256 homolog)
- ced-4 (Cell death protein 4)
- brc-2 (DNA repair protein brc-2)
- ZK1290.18 (ncRNA)
- tns-1 (Tensin homolog)
- aex-4 (t-SNARE protein aex-4)
- aex-5 (Endoprotease aex-5)
- Y105E8B.9 (Beta-glucuronidase)
- F34H10.1 (putative ribosomal protein F34H10.1)
- C17F3.1 (Lipoprotein)
- ced-9 (Apoptosis regulator ced-9)
- ast-1 (Transcription factor ast-1)
- mec-1 (BPTI/Kunitz inhibitor domain-containing protein;CRE-MEC-1 protein;Papilin)
- cnd-1 (Neurogenic differentiation factor 1)
- let-526 (ARID domain-containing protein)
- Y55D5A.1 (Mediator complex subunit 8)
- cpn-1 (Calponin-homology (CH) domain-containing protein)
- emb-9 (Collagen alpha-1(IV) chain)
- lem-3 (Ankyrin repeat and LEM domain-containing protein 1 homolog)
- C03E10.3 (G protein-coupled receptor)
- lin-59 (putative histone-lysine N-methyltransferase lin-59)
- rad-54.L2 (Helicase ARIP4;Helicase ATP-binding domain-containing protein)
- pat-3 (Integrin beta pat-3)
- alp-1 (LIM zinc-binding domain-containing protein;PDZ and LIM domain protein Zasp)
- max-2 (Serine/threonine-protein kinase max-2;non-specific serine/threonine protein kinase)
- cdk-14 (Protein kinase domain-containing protein)
- B0041.8 (Plus3 domain-containing protein)
- hmr-1 (Cadherin-related hmr-1)
- T08B2.12 (MS Related Protein)
- unc-34 (VASP tetramerization domain-containing protein;VASP_tetra domain-containing protein;WH1 domain-containing protein)
- ced-7 (ABC transporter ced-7;ABC transporter domain-containing protein)
- 21ur-14885 (ncRNA)
- sax-7 (Fibronectin type-III domain-containing protein;Neuroglian)
- tpa-1 (Protein kinase C-like 1)
- ceh-99 (Homeobox domain-containing protein)
- asd-2 (K Homology domain-containing protein;RNA-binding protein asd-2)
- hse-5 (D-glucuronyl C5-epimerase)
- epg-8 (MRG domain-containing protein)
- ZK973.8 (BTB domain-containing protein)
- hif-1 (Hypoxia-inducible factor 1;PAS domain-containing protein)
- let-502 (Rho-associated protein kinase let-502)
- unc-116 (Kinesin heavy chain)
- dyn-1 (Dynamin)
- W03D8.8 (BAAT/acyl-CoA thioester hydrolase protein)
- mig-1 (Frizzled-4)
- unc-42 (Homeobox protein unc-42)
- rpm-1 (E3 ubiquitin-protein ligase rpm-1)
- xbp-1 (X-box-binding protein 1)
- trpp-8 (Trafficking protein particle complex subunit 8)
- hst-2 (Heparan sulfate 2-O-sulfotransferase hst-2)
- C02C6.16
- ten-1 (EGF-like domain-containing protein;Teneurin-1;Tox-GHH domain-containing protein)
- T24D1.3 (RING-type domain-containing protein)
- ZC262.7 (Kinesin motor domain-containing protein)
- unc-95 (LIM domain-containing protein unc-95)
- unc-70 (Spectrin beta chain)
- delm-2 (DEgenerin Linked to Mechanosensation)
- casy-1 (Calsyntenin C-terminal domain-containing protein;Secreted calsyntenin-1)
- rnp-6 (Poly(U)-binding-splicing factor rnp-6)
- enu-3.1 (ENhancer of Uncoordination)
- wwp-1 (E3 ubiquitin-protein ligase wwp-1)
- C37A5.11 (Very-long-chain 3-oxoacyl-CoA synthase)
- ceh-13 (Homeobox protein ceh-13)
- ham-3 (SWI/SNF chromatin-remodeling accessory subunit 1)
- tph-1 (Biopterin-dependent aromatic amino acid hydroxylase family profile domain-containing protein)
- mdt-18 (Mediator of RNA polymerase II transcription subunit 18)
- T15D6.9 (Nucleotid_trans domain-containing protein)
- fax-1 (Nuclear hormone receptor family member fax-1)
- syd-9 (Zinc finger protein syd-9)
- Y56A3A.2 (Membrane-bound transcription factor site-2 protease)
- cdh-4 (Cadherin-4)
- eff-1 (Protein kinase domain-containing protein)
- dig-1 (Mesocentin)
- ced-6 (Cell death protein 6)
- ckr-1 (G-protein coupled receptors family 1 profile domain-containing protein)
- let-355 (RNA helicase)
- C09D4.1 (putative MFS-type transporter C09D4.1)
- nas-5 (Zinc metalloproteinase nas-5)
- K06A4.15 (ncRNA)
- hmg-3 (FACT complex subunit ssrp1-B)
- sur-2 (Mediator of RNA polymerase II transcription subunit 23)
- Y48G1C.8 (DUF7747 domain-containing protein)
- F47B3.6 (Protein-tyrosine phosphatase)
- eak-6 (Tyrosine-protein phosphatase non-receptor type eak-6)
- eif-3.H (Eukaryotic translation initiation factor 3 subunit H)
- jnk-1 (Stress-activated protein kinase jnk-1)
- ina-1 (Integrin alpha ina-1)
- unc-30 (Homeobox domain-containing protein;Homeobox protein unc-30)
- unc-54 (Myosin-4)
- sdn-1 (Syndecan;putative syndecan)
- cab-1 (Protein cab-1)
- ser-7 (G-protein coupled receptors family 1 profile domain-containing protein)
- let-7 (ncRNA)
- bam-2 (Neurexin-related protein bam-2)
- psr-1 (Bifunctional arginine demethylase and lysyl-hydroxylase psr-1;JmjC domain-containing protein)
- capg-1 (Condensin complex subunit capg-1)
- B0041.5 (Solute carrier family 35 member F5)
- zfr-1 (DZF domain-containing protein)
